# VWA8

Organism: Homo sapiens
Source: miEAA, NPInter mature

microRNAs (2):
hsa-miR-1227-3p hsa-miR-1229-3p
